Organism: Homo sapiens
Source: Harmonizome dataset DisGeNET Gene-Phenotype Associations
Set type: phenotype
Association: gene-phenotype associations curated from genetic association studies
Measurement: genetic association by data aggregation from genome-wide association and other genetic association studies

Genes (14):
AGA BRAT1 FLNA FLNB IDUA NFIA PTCH1 PTCH2 RAI1 SNX14 SUFU TBL1XR1 UBE2A ZNF711

Gene set: Broad Face
Bizygomatic (upper face) and bigonial (lower face) width greater than 2 standard deviations above the mean (objective); or an apparent increase in the width of the face (subjective). (Human Phenotype Ontology, HP_0000283)
Link: https://www.disgenet.org/browser/0/1/0/C1859680
